# Stat3 (signal transducer and activator of transcription 3) (part 4 of 5)

Organism: Mus musculus
Source: TFLink, small- and large-scale evidence

Targets, continued:
Pax6, Pax8, Pax9, Paxbp1, Paxip1, Paxx, Pbdc1, Pbk, Pbld1, Pbld2, Pbp2, Pbrm1, Pbx1, Pbx2, Pbx3, Pbx4, Pbxip1, Pcbd1, Pcbd2, Pcbp1, Pcbp2, Pcbp3, Pcbp4, Pcca, Pccb,
Pcdh1, Pcdh10, Pcdh15, Pcdh17, Pcdh18, Pcdh19, Pcdh20, Pcdh7, Pcdh8, Pcdh9, Pcdha4, Pcdha4b, Pcdha9, Pcdhac2, Pcdhb10, Pcdhb12, Pcdhb14, Pcdhb21, Pcdhb7, Pcdhb9, Pcdhga10, Pcdhga2, Pcdhga3, Pcdhga5, Pcdhga6,
Pcdhga7, Pcdhga9, Pcdhgb1, Pcdhgb2, Pcdhgb4, Pcdhgb5, Pcdhgb6, Pcdhgb7, Pcdhgc3, Pcdhgc4, Pcdhgc5, Pced1a, Pced1b, Pcf11, Pcgf1, Pcgf2, Pcgf3, Pcgf5, Pcgf6, Pcid2, Pcif1, Pck1, Pck2, Pclaf, Pclo,
Pcm1, Pcmt1, Pcmtd1, Pcmtd2, Pcna, Pcnp, Pcnt, Pcnx1, Pcnx2, Pcnx3, Pcnx4, Pcolce, Pcp2, Pcp4, Pcp4l1, Pcsk1, Pcsk2, Pcsk4, Pcsk5, Pcsk6, Pcsk7, Pcsk9, Pctp, Pcx, Pcyox1,
Pcyox1l, Pcyt1a, Pcyt1b, Pcyt2, Pdap1, Pdcd1, Pdcd10, Pdcd11, Pdcd1lg2, Pdcd2, Pdcd2l, Pdcd4, Pdcd5, Pdcd6, Pdcd6ip, Pdcd7, Pdcl, Pdcl3, Pde10a, Pde11a, Pde12, Pde1a, Pde1b, Pde1c, Pde2a,
Pde3b, Pde4a, Pde4b, Pde4c, Pde4d, Pde4dip, Pde5a, Pde6a, Pde6b, Pde6d, Pde6h, Pde7a, Pde7b, Pde8a, Pde8b, Pde9a, Pdf, Pdgfa, Pdgfb, Pdgfc, Pdgfd, Pdgfra, Pdgfrb, Pdha1, Pdhb,
Pdhx, Pdia2, Pdia3, Pdia4, Pdia5, Pdia6, Pdik1l, Pdilt, Pdk1, Pdk2, Pdk3, Pdk4, Pdlim1, Pdlim2, Pdlim3, Pdlim4, Pdlim5, Pdlim7, Pdp1, Pdp2, Pdpk1, Pdpr, Pdrg1, Pds5a, Pds5b,
Pdss1, Pdss2, Pdxdc1, Pdxk, Pdxp, Pdyn, Pdzd11, Pdzd2, Pdzd4, Pdzd7, Pdzd8, Pdzd9, Pdzk1, Pdzk1ip1, Pdzrn3, Pdzrn4, Pea15a, Peak1, Pear1, Pebp1, Pecam1, Pecr, Peds1, Pef1, Peg10,
Peg3, Peli1, Peli2, Peli3, Pelo, Pelp1, Pemt, Penk, Pepd, Pepf, Per1, Per2, Per3, Perm1, Perp, Pes1, Pet100, Pet117, Pex1, Pex10, Pex11a, Pex11b, Pex11g, Pex12, Pex13,
Pex14, Pex16, Pex19, Pex26, Pex3, Pex5, Pex5l, Pex6, Pex7, Pf4, Pfas, Pfdn1, Pfdn2, Pfdn4, Pfdn5, Pfdn6, Pfkfb1, Pfkfb2, Pfkfb3, Pfkfb4, Pfkl, Pfkm, Pfkp, Pfn1, Pfn2,
Pfn3, Pfn4, Pfpl, Pgam1, Pgam5, Pgap1, Pgap2, Pgap3, Pgap4, Pgap6, Pgbd1, Pgbd5, Pgd, Pgf, Pgghg, Pggt1b, Pgk1, Pgls, Pglyrp1, Pglyrp2, Pglyrp3, Pglyrp4, Pgm1, Pgm2, Pgm2l1,
Pgm3, Pgm5, Pgp, Pgpep1, Pgpep1l, Pgrmc1, Pgrmc2, Pgs1, Phactr1, Phactr2, Phactr3, Phactr4, Phax, Phb1, Phb2, Phc2, Phc3, Pheta1, Pheta2, Phf1, Phf10, Phf11, Phf11a, Phf11b, Phf12,
Phf13, Phf14, Phf19, Phf2, Phf20, Phf20l1, Phf21a, Phf21b, Phf23, Phf24, Phf3, Phf5a, Phf6, Phf7, Phf8, Phgdh, Phip, Phka1, Phka2, Phkb, Phkg1, Phkg2, Phlda1, Phlda2, Phlda3,
Phldb1, Phldb2, Phldb3, Phlpp1, Phlpp2, Phospho1, Phospho2, Phox2a, Phpt1, Phrf1, Phtf1, Phtf2, Phxr2, Phxr4, Phyh, Phyhd1, Phyhip, Phyhipl, Phykpl, Pi16, Pi4k2a, Pi4k2b, Pi4ka, Pi4kb, Pianp,
Pias1, Pias2, Pias3, Pias4, Pibf1, Picalm, Pick1, Pid1, Pidd1, Pierce2, Piezo1, Piezo2, Pif1, Piga, Pigb, Pigc, Pigf, Pigg, Pigh, Pigk, Pigl, Pigm, Pign, Pigo, Pigp,
Pigq, Pigr, Pigs, Pigt, Pigu, Pigv, Pigw, Pigx, Pigyl, Pigz, Pih1d1, Pih1d2, Pik3ap1, Pik3c2a, Pik3c2b, Pik3c2g, Pik3c3, Pik3ca, Pik3cb, Pik3cd, Pik3cg, Pik3ip1, Pik3r1, Pik3r2, Pik3r3,
Pik3r4, Pik3r5, Pik3r6, Pikfyve, Pilra, Pilrb1, Pilrb2, Pim2, Pim3, Pimreg, Pin1, Pin4, Pink1, Pinlyp, Pinx1, Pip4k2a, Pip4k2b, Pip4k2c, Pip4p1, Pip4p2, Pip5k1a, Pip5k1b, Pip5k1c, Pip5kl1, Pipox,
Pisd, Pithd1, Pitpna, Pitpnb, Pitpnc1, Pitpnm1, Pitpnm2, Pitpnm3, Pitrm1, Pitx1, Pitx2, Pitx3, Piwil4, Pja1, Pja2, Pjvk, Pkd1, Pkd1l1, Pkd1l2, Pkd1l3, Pkd2, Pkd2l2, Pkdcc, Pkdrej, Pkhd1,
Pkhd1l1, Pkia, Pkib, Pkig, Pklr, Pkm, Pkmyt1, Pkn1, Pkn2, Pkn3, Pknox1, Pknox2, Pkp1, Pkp2, Pkp3, Pkp4, Pla1a, Pla2g12a, Pla2g12b, Pla2g15, Pla2g1b, Pla2g2c, Pla2g2d, Pla2g2e, Pla2g4a,
Pla2g4b, Pla2g4d, Pla2g4e, Pla2g4f, Pla2g6, Pla2g7, Pla2r1, Plaa, Plaat3, Plaat5, Plac1, Plac8, Plag1, Plagl1, Plagl2, Plat, Plau, Plaur, Plb1, Plbd1, Plbd2, Plcb1, Plcb2, Plcb3, Plcb4,
Plcd1, Plcd3, Plcd4, Plce1, Plcg1, Plcg2, Plch1, Plch2, Plcl1, Plcl2, Plcxd1, Plcxd2, Plcz1, Pld1, Pld2, Pld3, Pld4, Pld6, Plec, Plek, Plek2, Plekha1, Plekha2, Plekha3, Plekha4,
Plekha5, Plekha6, Plekha7, Plekha8, Plekhb1, Plekhb2, Plekhd1, Plekhf1, Plekhf2, Plekhg2, Plekhg3, Plekhg4, Plekhg5, Plekhg6, Plekhh1, Plekhh2, Plekhh3, Plekhj1, Plekhm1, Plekhm2, Plekhm3, Plekho1, Plekho2, Plekhs1, Plet1,
Plg, Plgrkt, Plin1, Plin2, Plin3, Plin5, Plk1, Plk2, Plk3, Plk4, Plk5, Pllp, Pln, Plod1, Plod2, Plod3, Plp1, Plp2, Plpbp, Plpp1, Plpp2, Plpp3, Plpp4, Plpp5, Plpp6,
Plpp7, Plppr1, Plppr2, Plppr3, Plppr4, Plrg1, Pls1, Pls3, Plscr1, Plscr2, Plscr3, Plscr4, Pltp, Plxdc1, Plxdc2, Plxna1, Plxna2, Plxna3, Plxna4, Plxnb1, Plxnb2, Plxnb3, Plxnc1, Plxnd1, Pm20d1,
Pm20d2, Pmaip1, Pmch, Pmel, Pmepa1, Pmf1, Pml, Pmm1, Pmm2, Pmp22, Pmpca, Pmpcb, Pms1, Pms2, Pmvk, Pnisr, Pnkd, Pnkp, Pnliprp1, Pnma1, Pnma2, Pnn, Pno1, Pnp, Pnp2,
Pnpla1, Pnpla2, Pnpla3, Pnpla6, Pnpla7, Pnpla8, Pnpo, Pnpt1, Pnrc1, Pnrc2, Poc1a, Poc1b, Poc5, Podn, Podnl1, Podxl, Podxl2, Pof1b, Pofut1, Pofut2, Pofut4, Pogk, Poglut1, Poglut2, Poglut3,
Pogz, Pola1, Pola2, Polb, Pold1, Pold2, Pold3, Pold4, Poldip2, Poldip3, Pole, Pole2, Pole3, Pole4, Polg, Polg2, Polh, Poli, Polk, Poll, Polm, Poln, Polq, Polr1a, Polr1b,
Polr1c, Polr1d, Polr1e, Polr1f, Polr1g, Polr1h, Polr1has, Polr2a, Polr2b, Polr2c, Polr2d, Polr2e, Polr2f, Polr2g, Polr2h, Polr2i, Polr2j, Polr2k, Polr2l, Polr2m, Polr3a, Polr3b, Polr3c, Polr3d, Polr3e,
Polr3f, Polr3g, Polr3gl, Polr3h, Polr3k, Polrmt, Pom121, Pomc, Pomgnt1, Pomgnt2, Pomk, Pomp, Pomt1, Pomt2, Pon2, Pon3, Pop1, Pop4, Pop5, Pop7, Popdc2, Por, Porcn, Postn, Pot1a,
Pot1b, Pou1f1, Pou2af1, Pou2af3, Pou2f1, Pou2f2, Pou3f2, Pou3f3, Pou4f1, Pou5f1, Pou6f1, Pou6f2, Ppa1, Ppa2, Ppan, Ppara, Ppard, Ppargc1a, Ppargc1b, Ppat, Ppcdc, Ppcs, Ppdpf, Ppef2, Ppfia1,
Ppfia2, Ppfia3, Ppfia4, Ppfibp1, Ppfibp2, Pphln1, Ppia, Ppib, Ppic, Ppid, Ppie, Ppif, Ppig, Ppih, Ppil1, Ppil2, Ppil3, Ppil4, Ppil6, Ppip5k1, Ppip5k2, Ppl, Ppm1a, Ppm1b, Ppm1d,
Ppm1e, Ppm1f, Ppm1g, Ppm1h, Ppm1j, Ppm1k, Ppm1l, Ppm1m, Ppme1, Ppox, Ppp1ca, Ppp1cb, Ppp1cc, Ppp1r10, Ppp1r11, Ppp1r12a, Ppp1r12b, Ppp1r12c, Ppp1r13b, Ppp1r13l, Ppp1r14a, Ppp1r14b, Ppp1r14bl, Ppp1r14d, Ppp1r15a,
Ppp1r15b, Ppp1r16a, Ppp1r16b, Ppp1r18, Ppp1r1b, Ppp1r1c, Ppp1r2, Ppp1r21, Ppp1r26, Ppp1r27, Ppp1r35, Ppp1r36dn, Ppp1r37, Ppp1r3b, Ppp1r3c, Ppp1r3d, Ppp1r3e, Ppp1r3f, Ppp1r42, Ppp1r7, Ppp1r8, Ppp1r9a, Ppp1r9b, Ppp2ca, Ppp2cb,
Ppp2r1a, Ppp2r1b, Ppp2r2a, Ppp2r2b, Ppp2r2c, Ppp2r2d, Ppp2r3a, Ppp2r3c, Ppp2r3d, Ppp2r5a, Ppp2r5b, Ppp2r5c, Ppp2r5d, Ppp2r5e, Ppp3ca, Ppp3cb, Ppp3cc, Ppp3r1, Ppp4c, Ppp4r1, Ppp4r2, Ppp4r3a, Ppp4r3b, Ppp4r4, Ppp5c,
Ppp6c, Ppp6r1, Ppp6r3, Pprc1, Ppt1, Ppt2, Pptc7, Ppwd1, Pqbp1, Pradc1, Praf2, Prag1, Pram1, Pramel12, Pramel7, Prc1, Prcc, Prcd, Prcp, Prdm1, Prdm10, Prdm11, Prdm12, Prdm14, Prdm15,
Prdm16, Prdm2, Prdm4, Prdm5, Prdm6, Prdm8, Prdm9, Prdx1, Prdx2, Prdx3, Prdx4, Prdx5, Prdx6, Prdx6b, Preb, Prelid1, Prelid2, Prelid3a, Prelid3b, Prep, Prepl, Prex1, Prex2, Prf1, Prg4,
Prickle1, Prickle2, Prickle3, Prickle4, Prim1, Prim2, Prima1, Primpol, Prkaa1, Prkaa2, Prkab1, Prkab2, Prkaca, Prkacb, Prkag1, Prkag2, Prkag3, Prkar1a, Prkar1b, Prkar2a, Prkar2b, Prkca, Prkcb, Prkcd, Prkce,
Prkcg, Prkch, Prkci, Prkcq, Prkcsh, Prkcz, Prkd1, Prkd2, Prkd3, Prkdc, Prkg1, Prkn, Prkra, Prkrip1, Prkx, Prl3b1, Prl4a1, Prl6a1, Prl7b1, Prl8a2, Prlhr, Prlr, Prm3, Prmt2, Prmt3,
Prmt5, Prmt6, Prmt7, Prmt8, Prmt9, Prn, Prnd, Prnp, Prob1, Proc, Proca1, Procr, Prodh, Prodh2, Prok1, Prok2, Prokr1, Prokr2, Prom1, Prom2, Prop1, Prorp, Prorsd1, Pros1, Proser1,
Proser2, Proser3, Prox1, Prox2, Proz, Prpf18, Prpf19, Prpf3, Prpf31, Prpf38a, Prpf38b, Prpf39, Prpf4, Prpf40a, Prpf40b, Prpf4b, Prpf6, Prpf8, Prph, Prps1, Prps1l1, Prps1l3, Prps2, Prpsap1, Prpsap2,
Prr11, Prr12, Prr13, Prr14, Prr14l, Prr15, Prr15l, Prr18, Prr19, Prr23a3, Prr29, Prr3, Prr33, Prr35, Prr36, Prr5, Prr5l, Prr7, Prrc1, Prrc2a, Prrc2b, Prrc2c, Prrg1, Prrg2, Prrg3,
Prrg4, Prrt1, Prrt1b, Prrt2, Prrt4, Prrx1, Prrx2, Prss16, Prss2, Prss21, Prss23, Prss27, Prss28, Prss30, Prss32, Prss36, Prss39, Prss41, Prss43, Prss46, Prss47, Prss48, Prss50, Prss52, Prss53,
Prss55, Prss56, Prss57, Prss59, Prss8, Prtg, Prtn3, Prune1, Prune2, Prx, Prxl2a, Prxl2b, Prxl2c, Psap, Psapl1, Psat1, Psd, Psd2, Psd3, Psd4, Psen1, Psen2, Psenen, Psg16, Psg27,
Psg29, Psip1, Pskh1, Psma1, Psma2, Psma3, Psma4, Psma5, Psma6, Psma7, Psmb1, Psmb10, Psmb11, Psmb2, Psmb3, Psmb4, Psmb5, Psmb6, Psmb7, Psmb8, Psmb9, Psmc1, Psmc2, Psmc3, Psmc3ip,
Psmc4, Psmc5, Psmc6, Psmd1, Psmd10, Psmd11, Psmd12, Psmd13, Psmd14, Psmd2, Psmd3, Psmd4, Psmd5, Psmd6, Psmd7, Psmd8, Psmd9, Psme1, Psme2, Psme3, Psme3ip1, Psme4, Psmf1, Psmg1, Psmg2,
Psmg3, Psmg4, Pspc1, Psph, Pspn, Psrc1, Pstk, Pstpip1, Pstpip2, Ptafr, Ptbp1, Ptbp2, Ptbp3, Ptcd1, Ptcd2, Ptcd3, Ptch1, Ptch2, Ptchd1, Ptchd1as, Ptchd3, Ptdss1, Ptdss2, Pten, Pter,
Ptgds, Ptger1, Ptger2, Ptger3, Ptger4, Ptges, Ptges2, Ptges3, Ptges3l, Ptgfr, Ptgfrn, Ptgir, Ptgr1, Ptgr2, Ptgr3, Ptgs1, Ptgs2, Pth1r, Pth2r, Pthlh, Ptk2, Ptk2b, Ptk7, Ptma, Ptms,
Ptov1, Ptp4a1, Ptp4a2, Ptp4a3, Ptpa, Ptpdc1, Ptpn1, Ptpn11, Ptpn12, Ptpn13, Ptpn14, Ptpn18, Ptpn2, Ptpn20, Ptpn21, Ptpn22, Ptpn23, Ptpn3, Ptpn4, Ptpn5, Ptpn6, Ptpn7, Ptpn9, Ptpra, Ptprc,
Ptprcap, Ptprd, Ptpre, Ptprf, Ptprg, Ptprh, Ptprj, Ptprk, Ptprm, Ptprn2, Ptpro, Ptprr, Ptprs, Ptpru, Ptprz1, Ptrh1, Ptrh2, Ptrhd1, Pts, Pttg1, Pttg1ip, Puf60, Pum1, Pum2, Pum3,
Pura, Purb, Purg, Pus1, Pus10, Pus3, Pus7, Pus7l, Pusl1, Pvalb, Pvr, Pwp1, Pwp2, Pwwp2a, Pwwp2b, Pwwp3a, Pwwp3b, Pxdc1, Pxdn, Pxk, Pxmp2, Pxmp4, Pxn, Pxylp1, Pycard,
Pycr1, Pycr2, Pycr3, Pygb, Pygl, Pygm, Pygo1, Pygo2, Pym1, Pyroxd1, Pyroxd2, Pyurf, Qars1, Qdpr, Qki, Qng1, Qpctl, Qrfp, Qrfprl, Qrich1, Qrsl1, Qser1, Qsox1, Qsox2, Qtgal,
Qtman, Qtrt1, Qtrt2, R3hcc1, R3hcc1l, R3hdm1, R3hdm2, R3hdm4, R3hdml, Rab10, Rab11a, Rab11b, Rab11fip1, Rab11fip2, Rab11fip3, Rab11fip4, Rab11fip5, Rab12, Rab13, Rab14, Rab15, Rab17, Rab18, Rab19, Rab1a,
Rab1b, Rab20, Rab21, Rab22a, Rab23, Rab24, Rab25, Rab26, Rab27a, Rab27b, Rab28, Rab29, Rab2a, Rab2b, Rab30, Rab31, Rab32, Rab33b, Rab34, Rab35, Rab36, Rab37, Rab38, Rab39a, Rab39b,
Rab3a, Rab3b, Rab3c, Rab3d, Rab3gap1, Rab3gap2, Rab3il1, Rab3ip, Rab40b, Rab40c, Rab42, Rab43, Rab44, Rab4a, Rab4b, Rab5a, Rab5b, Rab5c, Rab5if, Rab6a, Rab6b, Rab7, Rab7b, Rab8a, Rab8b,
Rab9, Rab9b, Rabac1, Rabep1, Rabep2, Rabepk, Rabgap1, Rabgap1l, Rabgef1, Rabggta, Rabggtb, Rabif, Rabl2, Rabl3, Rabl6, Rac1, Rac2, Rac3, Racgap1, Rack1, Rad1, Rad17, Rad18, Rad21, Rad23a,
Rad23b, Rad50, Rad51, Rad51ap1, Rad51b, Rad51c, Rad51d, Rad52, Rad54b, Rad54l, Rad54l2, Rad9a, Rad9b, Radil, Radx, Rae1, Raet1d, Raet1e, Raf1, Rai1, Rai14, Rai2, Rala, Ralb, Ralbp1,
Ralgapa1, Ralgapa2, Ralgapb, Ralgds, Ralgps1, Ralgps2, Raly, Ramac, Ramacl, Ramp1, Ramp2, Ran, Ranbp1, Ranbp10, Ranbp17, Ranbp2, Ranbp3, Ranbp3l, Ranbp6, Ranbp9, Rangap1, Rangrf, Rap1a, Rap1b, Rap1gap,
Rap1gap2, Rap1gds1, Rap2a, Rap2c, Rapgef1, Rapgef2, Rapgef3, Rapgef4, Rapgef6, Rapgefl1, Raph1, Rapsn, Rara, Rarb, Rarg, Rarres1, Rars1, Rars2, Rasa1, Rasa2, Rasa3, Rasa4, Rasal1, Rasal2, Rasal3,
Rasd1, Rasd2, Rasef, Rasgef1a, Rasgef1b, Rasgef1c, Rasgrf1, Rasgrf2, Rasgrp1, Rasgrp2, Rasgrp3, Rasgrp4, Rasip1, Rasl10a, Rasl10b, Rasl11a, Rasl11b, Rasl12, Rasl2-9, Rassf1, Rassf10, Rassf2, Rassf3, Rassf4, Rassf5,
Rassf6, Rassf7, Rassf8, Rassf9, Raver1, Raver2, Rax, Rb1, Rb1cc1, Rbak, Rbbp4, Rbbp5, Rbbp6, Rbbp7, Rbbp8, Rbbp8nl, Rbbp9, Rbck1, Rbfa, Rbfox2, Rbfox3, Rbis, Rbks, Rbl1, Rbl2,
Rbm10, Rbm11, Rbm12, Rbm12b1, Rbm12b2, Rbm14, Rbm15, Rbm15b, Rbm17, Rbm18, Rbm19, Rbm20, Rbm22, Rbm24, Rbm25, Rbm26, Rbm27, Rbm28, Rbm3, Rbm33, Rbm34, Rbm38, Rbm39, Rbm4, Rbm41,
Rbm42, Rbm43, Rbm44, Rbm45, Rbm46, Rbm47, Rbm48, Rbm4b, Rbm5, Rbm6, Rbm7, Rbm8a, Rbm8a2, Rbms1, Rbms2, Rbms3, Rbmx, Rbmx2, Rbmxl1, Rbp1, Rbp2, Rbp4, Rbpj, Rbpjl, Rbpms,
Rbpms2, Rbsn, Rbx1, Rc3h1, Rc3h2, Rcan1, Rcan2, Rcan3, Rcbtb1, Rcbtb2, Rcc1, Rcc1l, Rcc2, Rccd1, Rce1, Rchy1, Rcl1, Rcn1, Rcn2, Rcor1, Rcor2, Rcor3, Rcsd1, Rcvrn, Rd3,
Rdh1, Rdh10, Rdh11, Rdh12, Rdh13, Rdh14, Rdh16, Rdh16f1, Rdh16f2, Rdh19, Rdh5, Rdh7, Rdm1, Rdx, Rec114, Rec8, Reck, Recql, Recql4, Recql5, Reep1, Reep2, Reep3, Reep4, Reep5,
Reep6, Reg3b, Reg3g, Rela, Relb, Relch, Rell1, Rell2, Reln, Relt, Rem1, Rem2, Ren1, Renbp, Rep15, Repin1, Reps1, Reps2, Rer1, Rere, Rerg, Resf1, Rest, Ret, Retnla,
Retnlb, Retnlg, Retreg1, Retreg2, Retreg3, Retsat, Rev1, Rev3l, Rex1bd, Rexo1, Rexo2, Rexo4, Rexo5, Rfc1, Rfc2, Rfc3, Rfc4, Rfc5, Rfesd, Rffl, Rfk, Rflnb, Rfng, Rfpl4, Rft1,
Rftn1, Rftn2, Rfwd3, Rfx1, Rfx2, Rfx3, Rfx4, Rfx5, Rfx6, Rfx7, Rfx8, Rfxank, Rfxap, Rgcc, Rgl1, Rgl2, Rgl3, Rgma, Rgmb, Rgp1, Rgr, Rgs1, Rgs10, Rgs11, Rgs12,
Rgs13, Rgs14, Rgs16, Rgs18, Rgs19, Rgs2, Rgs20, Rgs22, Rgs3, Rgs4, Rgs6, Rgs7, Rgs7bp, Rgs8, Rgs9, Rgs9bp, Rgsl1, Rhbdd1, Rhbdd2, Rhbdd3, Rhbdf1, Rhbdf2, Rhbdl1, Rhbdl2, Rhbdl3,
Rhbg, Rhcg, Rhd, Rheb, Rhebl1, Rhno1, Rhoa, Rhob, Rhobtb1, Rhobtb2, Rhobtb3, Rhoc, Rhod, Rhof, Rhog, Rhoh, Rhoj, Rhoq, Rhot1, Rhot2, Rhou, Rhov, Rhox1, Rhox12, Rhox2d,
Rhpn1, Rhpn2, Ribc1, Ribc2, Ric1, Ric3, Ric8a, Ric8b, Rictor, Rida, Rif1, Rigi, Riiad1, Rilp, Rilpl1, Rilpl2, Rimbp2, Rimbp3, Rimkla, Rimklb, Rims1, Rims2, Rims3, Rin1, Rin2,
Rin3, Ring1, Rinl, Rint1, Riok1, Riok2, Riok3, Riox1, Riox2, Ripk1, Ripk2, Ripk3, Ripk4, Ripor1, Ripor2, Ripor3, Ripply1, Ripply2, Ripply3, Rit1, Rit2, Rita1, Rlbp1, Rlf, Rlim,
Rln1, Rmc1, Rmdn1, Rmdn3, Rmi1, Rmi2, Rmnd1, Rmnd5a, Rmnd5b, Rmp64, Rnase1, Rnase10, Rnase12, Rnase13, Rnase2a, Rnase4, Rnase6, Rnaseh1, Rnaseh2a, Rnaseh2b, Rnaseh2c, Rnasek, Rnasel, Rnaset2a, Rnaset2b,
Rnd1, Rnd2, Rnd3, Rnf10, Rnf103, Rnf11, Rnf111, Rnf112, Rnf113a1, Rnf114, Rnf115, Rnf121, Rnf122, Rnf123, Rnf125, Rnf126, Rnf128, Rnf13, Rnf130, Rnf135, Rnf138, Rnf138rt1, Rnf139, Rnf14, Rnf141,
Rnf144a, Rnf144b, Rnf145, Rnf146, Rnf149, Rnf150, Rnf152, Rnf157, Rnf166, Rnf167, Rnf168, Rnf169, Rnf17, Rnf170, Rnf181, Rnf182, Rnf183, Rnf185, Rnf186, Rnf187, Rnf19a, Rnf19b, Rnf2, Rnf20, Rnf207,
Rnf208, Rnf212, Rnf213, Rnf214, Rnf215, Rnf216, Rnf217, Rnf220, Rnf222, Rnf224, Rnf225, Rnf227, Rnf24, Rnf25, Rnf26, Rnf31, Rnf32, Rnf34, Rnf38, Rnf39, Rnf4, Rnf40, Rnf41, Rnf43, Rnf44,
Rnf5, Rnf6, Rnf7, Rnf7l, Rnf8, Rnft1, Rnft2, Rngtt, Rnh1, Rnls, Rnmt, Rnpc3, Rnpep, Rnpepl1, Rnps1, Ro60, Robo2, Robo3, Robo4, Rock1, Rock2, Rogdi, Rom1, Romo1, Ropn1l,
Ror1, Ror2, Rora, Rorb, Rorc, Rp1, Rp2, RP23-233O1.1, Rp9, Rpa1, Rpa3, Rpain, Rpap1, Rpap2, Rpap3, Rpe, Rpf1, Rpf2, Rpgr, Rpgrip1, Rpgrip1l, Rph3a, Rph3al, Rpia, Rpl10,
Rpl10a, Rpl11, Rpl12, Rpl13, Rpl13a, Rpl14, Rpl15, Rpl17, Rpl18, Rpl18a, Rpl19, Rpl21, Rpl22, Rpl22l1, Rpl23, Rpl23a, Rpl24, Rpl26, Rpl27, Rpl27a, Rpl28, Rpl29, Rpl3, Rpl30, Rpl31,
Rpl32, Rpl34, Rpl35, Rpl35a, Rpl36, Rpl36a, Rpl37, Rpl37a, Rpl38, Rpl39, Rpl39l, Rpl3l, Rpl4, Rpl41, Rpl5, Rpl6, Rpl7, Rpl7a, Rpl7l1, Rpl8, Rpl9, Rpl9-ps1, Rplp0, Rplp1, Rplp2,
Rpn1, Rpn2, Rpp14, Rpp21, Rpp25, Rpp25l, Rpp30, Rpp38, Rpp40, Rprd1a, Rprd1b, Rprd2, Rprm, Rprml, Rps10, Rps11, Rps12, Rps13, Rps14, Rps15, Rps15a, Rps16, Rps17, Rps18, Rps19,
Rps19bp1, Rps2, Rps20, Rps21, Rps23, Rps23rg1, Rps24, Rps25, Rps26, Rps27, Rps27a, Rps27l, Rps28, Rps29, Rps3, Rps3a1, Rps4x, Rps5, Rps6, Rps6ka1, Rps6ka2, Rps6ka3, Rps6ka4, Rps6ka5, Rps6ka6,
Rps6kb1, Rps6kb2, Rps6kc1, Rps6kl1, Rps7, Rps8, Rps9, Rpsa, Rptor, Rpusd1, Rpusd2, Rpusd3, Rpusd4, Rrad, Rraga, Rragb, Rragc, Rragd, Rras, Rras2, Rrbp1, Rreb1, Rrh, Rrm1, Rrm2,
Rrm2b, Rrn3, Rrp1, Rrp12, Rrp15, Rrp1b, Rrp36, Rrp7a, Rrp8, Rrp9, Rrs1, Rs1, Rsad1, Rsad2, Rsbn1, Rsbn1l, Rsf1, Rsl1, Rsl1d1, Rsl24d1, Rsph1, Rsph10b, Rsph14, Rsph3a, Rsph3b,
Rsph4a, Rsph6a, Rsph9, Rspo1, Rspry1, Rsrc1, Rsrc2, Rsrp1, Rsu1, Rtbdn, Rtca, Rtcb, Rtel1, Rtf1, Rtf2, Rtkn, Rtkn2, Rtl1, Rtl5, Rtl6, Rtl8b, Rtl8c, Rtl9, Rtn1, Rtn2,
Rtn3, Rtn4, Rtn4ip1, Rtn4r, Rtn4rl1, Rtn4rl2, Rtp1, Rtp4, Rtraf, Rttn, Rubcn, Rubcnl, Rufy1, Rufy2, Rufy3, Rufy4, Rundc1, Rundc3a, Rundc3b, Runx1t1, Runx2, Runx3, Rusc1, Rusc2, Rusf1,
Ruvbl1, Ruvbl2, Rwdd1, Rwdd2a, Rwdd2b, Rwdd3, Rwdd4a, Rxfp1, Rxfp2, Rxfp3, Rxra, Rxrb, Rxrg, Rxylt1, Rybp, Ryk, Ryr1, Ryr3, S100a1, S100a10, S100a11, S100a13, S100a14, S100a16, S100a2,
S100a3, S100a4, S100a5, S100a6, S100a7a, S100a8, S100b, S100g, S100pbp, S1pr1, S1pr2, S1pr3, S1pr4, S1pr5, Saa1, Saa2, Saa3, Saal1, Sac3d1, Sack1a, Sack1b, Sack1c, Sack1d, Sack1f, Sack1g,
Sack1h, Sacm1l, Sacs, Sae1, Safb, Safb2, Sag, Sall2, Sall3, Sall4, Samd1, Samd10, Samd11, Samd12, Samd13, Samd14, Samd15, Samd3, Samd4, Samd7, Samd8, Samd9l, Samhd1, Samm50, Samsn1,
Samt3, Samtor, Sanbr, Sap25, Sap30, Sap30bp, Sap30l, Sapcd1, Sapcd2, Sar1a, Sar1b, Saraf, Sardh, Sarm1, Sarnp, Sars1, Sars2, Sart1, Sart3, Sash1, Sash3, Sass6, Sat1, Satb1, Satb2,
Sav1, Saxo1, Saxo2, Saxo4, Saxo6, Saysd1, Sbds, Sbf1, Sbf2, Sbk1, Sbk2, Sbk3, Sbno1, Sbno2, Sbp, Sbpl, Sbsn, Sc5d, Scaf1, Scaf11, Scaf4, Scaf8, Scai, Scamp1, Scamp2,
Scamp3, Scamp4, Scamp5, Scand1, Scap, Scara3, Scara5, Scarb1, Scarb2, Scarf1, Scarf2, Sccpdh, Scd1, Scd2, Scd4, Scel, Scfd1, Scfd2, Scg2, Scg3, Scg5, Scgb1a1, Scgb1c1, Scgb2a2, Scgb2b24,
Schip1, Scimp, Scin, Sclt1, Scly, Scmh1, Scml2, Scml4, Scn11a, Scn1a, Scn1b, Scn2a, Scn2b, Scn3a, Scn3b, Scn4a, Scn4b, Scn5a, Scn7a, Scn8a, Scn9a, Scnm1, Scnn1a, Scnn1b, Scnn1g,
Sco1, Sco2, Scoc, Scp2, Scpep1, Scrib, Scrn1, Scrn2, Scrn3, Scrt1, Scrt2, Sct, Scube1, Scube3, Scx, Scyl1, Scyl2, Scyl3, Sdad1, Sdc1, Sdc2, Sdc4, Sdcbp, Sdcbp2, Sdccag8,
Sde2, Sdf2, Sdf2l1, Sdf4, Sdha, Sdhaf2, Sdhaf3, Sdhaf4, Sdhb, Sdhc, Sdhd, Sdk1, Sdk2, Sdr16c5, Sdr39u1, Sdr42e1, Sdr9c7, Sds, Sdsl, Sec11a, Sec11c, Sec13, Sec14l1, Sec14l2, Sec14l4,
Sec14l5, Sec16a, Sec16b, Sec22a, Sec22b, Sec22c, Sec23a, Sec23b, Sec23ip, Sec24a, Sec24b, Sec24c, Sec24d, Sec31a, Sec31b, Sec61a1, Sec61a2, Sec61b, Sec61bl, Sec61g, Sec62, Sec63, Secisbp2, Secisbp2l, Sectm1a,
Sectm1b, Seh1l, Sel1l, Sel1l2, Sel1l3, Sele, Selenbp1, Selenbp2, Selenof, Selenoh, Selenoi, Selenok, Selenom, Selenon, Selenoo, Selenop, Selenos, Selenot, Selenov, Selenow, Sell, Selp, Selplg, Sem1, Sema3b,
Sema3c, Sema3d, Sema3e, Sema3f, Sema3g, Sema4a, Sema4b, Sema4c, Sema4d, Sema4f, Sema4g, Sema5a, Sema5b, Sema6a, Sema6b, Sema6c, Sema6d, Sema7a, Semp2l1, Senp1, Senp2, Senp3, Senp5, Senp6, Senp7,
Senp8, Sephs1, Sephs2, Sepsecs, Septin1, Septin10, Septin11, Septin14, Septin2, Septin3, Septin4, Septin5, Septin6, Septin7, Septin8, Septin9, Serac1, Serbp1, Serf1, Serf2, Sergef, Serhl, Serinc1, Serinc2, Serinc3,
Serinc4, Serinc5, Serp1, Serp2, Serpina10, Serpina11, Serpina16, Serpina1e, Serpina1f, Serpina3f, Serpina3g, Serpina3i, Serpina3n, Serpinb11, Serpinb1a, Serpinb2, Serpinb5, Serpinb6a, Serpinb6b, Serpinb6e, Serpinb7, Serpinb8, Serpinb9, Serpinb9b, Serpinb9c,
Serpinc1, Serpine1, Serpine2, Serpine3, Serpinf1, Serpinf2, Serping1, Serpinh1, Serpini1, Sertad1, Sertad2, Sertad3, Sertad4, Sertm1, Sesn1, Sesn2, Sesn3, Sestd1, Set, Setbp1, Setd1a, Setd1b, Setd2, Setd3, Setd5,
Setd6, Setd7, Setdb2, Setmar, Setx, Sez6, Sez6l, Sez6l2, Sf1, Sf3a1, Sf3a2, Sf3a3, Sf3b1, Sf3b2, Sf3b3, Sf3b4, Sf3b6, Sfi1, Sfmbt1, Sfmbt2, Sfn, Sfpq, Sfr1, Sfrp1, Sfrp2,
Sfrp4, Sfrp5, Sfswap, Sft2d1, Sft2d2, Sftpd, Sfxn1, Sfxn2, Sfxn3, Sfxn4, Sfxn5, Sgca, Sgcb, Sgcd, Sgce, Sgf29, Sgip1, Sgk1, Sgk2, Sgk3, Sgms1, Sgms2, Sgo1, Sgo2, Sgo2b,
Sgpl1, Sgpp1, Sgsh, Sgsm1, Sgsm2, Sgsm3, Sgta, Sgtb, Sh2b1, Sh2b2, Sh2b3, Sh2d1a, Sh2d1b1, Sh2d2a, Sh2d3c, Sh2d4a, Sh2d5, Sh2d6, Sh2d7, Sh3bgr, Sh3bgrl, Sh3bgrl2, Sh3bgrl3, Sh3bp1, Sh3bp2,
Sh3bp4, Sh3bp5, Sh3bp5l, Sh3d19, Sh3gl1, Sh3gl2, Sh3gl3, Sh3glb1, Sh3glb2, Sh3kbp1, Sh3pxd2a, Sh3pxd2b, Sh3rf1, Sh3rf3, Sh3tc1, Sh3tc2, Sh3yl1, Shank1, Shank2, Shank3, Sharpin, Shb, Shbg, Shc1, Shc2,
Shc3, Shc4, Shcbp1, Shcbp1l, Shd, She, Shf, Shfl, Shisa3, Shisa4, Shisa5, Shisa7, Shisa9, Shisal1, Shisal2a, Shisal2b, Shkbp1, Shld1, Shld2, Shmt1, Shmt2, Shoc1, Shoc2, Shox2, Shpk,
Shprh, Shq1, Shroom1, Shroom2, Shroom3, Shroom4, Siae, Siah1a, Siah1b, Siah2, Siah3, Sidt1, Sidt2, Sigirr, Siglec15, Siglec5, Siglece, Siglecg, Siglech, Siglecl2, Sigmar1, Sik1, Sik2, Sik3, Sike1,
Sil1, Sim1, Sim2, Simc1, Sin3a, Sin3b, Sinhcaf, Sipa1, Sipa1l1, Sipa1l2, Sipa1l3, Sir2l1, Siral2, Sirpa, Sirpb1b, Sirpd, Sirt1, Sirt2, Sirt3, Sirt4, Sirt6, Sirt7, Sit1, Siva1, Six1,
Six2, Six4, Six5, Ska1, Ska2, Ska3, Skap1, Skap2, Ski, Skic2, Skic3, Skic8, Skida1, Skil, Skint2, Skint9, Skp1, Skp2, Sla, Sla2, Slain1, Slain2, Slamf1, Slamf6, Slamf7,
Slamf8, Slamf9, Slbp, Slc10a3, Slc10a4, Slc10a4-ps, Slc10a5, Slc10a6, Slc10a7, Slc11a1, Slc11a2, Slc12a1, Slc12a2, Slc12a3, Slc12a4, Slc12a5, Slc12a6, Slc12a7, Slc12a8, Slc12a9, Slc13a1, Slc13a2, Slc13a3, Slc13a4, Slc13a5,
Slc14a1, Slc15a1, Slc15a2, Slc15a3, Slc15a4, Slc15a5, Slc16a1, Slc16a10, Slc16a11, Slc16a12, Slc16a13, Slc16a14, Slc16a2, Slc16a3, Slc16a4, Slc16a5, Slc16a6, Slc16a8, Slc16a9, Slc17a1, Slc17a2, Slc17a3, Slc17a4, Slc17a5, Slc17a6,
Slc17a7, Slc17a8, Slc17a9, Slc18a1, Slc18b1, Slc19a1, Slc19a2, Slc19a3, Slc1a1, Slc1a2, Slc1a3, Slc1a4, Slc1a5, Slc1a6, Slc20a1, Slc20a2, Slc22a1, Slc22a12, Slc22a13, Slc22a15, Slc22a17, Slc22a19, Slc22a2, Slc22a21, Slc22a23,
Slc22a26, Slc22a4, Slc22a5, Slc22a6, Slc22a7, Slc23a1, Slc23a2, Slc23a3, Slc23a4, Slc24a2, Slc24a3, Slc24a4, Slc25a1, Slc25a10, Slc25a11, Slc25a12, Slc25a13, Slc25a14, Slc25a15, Slc25a16, Slc25a17, Slc25a18, Slc25a19, Slc25a20, Slc25a21,
Slc25a22, Slc25a23, Slc25a24, Slc25a25, Slc25a26, Slc25a27, Slc25a28, Slc25a29, Slc25a3, Slc25a30, Slc25a31, Slc25a32, Slc25a33, Slc25a34, Slc25a35, Slc25a36, Slc25a38, Slc25a39, Slc25a4, Slc25a40, Slc25a42, Slc25a43, Slc25a44, Slc25a45, Slc25a46,
Slc25a48, Slc25a5, Slc25a51, Slc25a53, Slc26a1, Slc26a11, Slc26a2, Slc26a4, Slc26a6, Slc26a7, Slc26a8, Slc26a9, Slc27a1, Slc27a2, Slc27a3, Slc27a4, Slc27a5, Slc27a6, Slc28a1, Slc28a2, Slc28a2b, Slc28a3, Slc29a1, Slc29a2, Slc29a3,
Slc2a1, Slc2a12, Slc2a13, Slc2a2, Slc2a3, Slc2a4, Slc2a5, Slc2a6, Slc2a8, Slc2a9, Slc30a1, Slc30a2, Slc30a3, Slc30a4, Slc30a5, Slc30a6, Slc30a7, Slc30a8, Slc30a9, Slc31a1, Slc31a2, Slc32a1, Slc33a1, Slc33a2, Slc34a1,
Slc34a2, Slc34a3, Slc35a1, Slc35a2, Slc35a3, Slc35a4, Slc35a5, Slc35b1, Slc35b2, Slc35b3, Slc35b4, Slc35c1, Slc35d1, Slc35d2, Slc35d3, Slc35e1, Slc35e2, Slc35e3, Slc35e4, Slc35f2, Slc35f5, Slc35f6, Slc35g1, Slc35g2, Slc35g3,
Slc35h1, Slc36a1, Slc36a4, Slc37a1, Slc37a2, Slc37a3, Slc37a4, Slc38a1, Slc38a10, Slc38a11, Slc38a12, Slc38a2, Slc38a3, Slc38a4, Slc38a6, Slc38a7, Slc38a8, Slc38a9, Slc39a1, Slc39a10, Slc39a11, Slc39a13, Slc39a14, Slc39a2, Slc39a3,
Slc39a4, Slc39a5, Slc39a6, Slc39a7, Slc39a8, Slc39a9, Slc3a1, Slc3a2, Slc40a1, Slc41a1, Slc41a2, Slc41a3, Slc43a1, Slc43a2, Slc43a3, Slc44a1, Slc44a2, Slc44a3, Slc44a4, Slc44a5, Slc45a3, Slc45a4, Slc46a1, Slc46a3, Slc47a1,
Slc48a1, Slc49a3, Slc49a4, Slc4a1, Slc4a10, Slc4a11, Slc4a1ap, Slc4a2, Slc4a3, Slc4a4, Slc4a7, Slc4a8, Slc50a1, Slc51a, Slc51b, Slc52a2, Slc52a3, Slc5a1, Slc5a10, Slc5a11, Slc5a12, Slc5a2, Slc5a3, Slc5a5, Slc5a6,
Slc5a8, Slc5a9, Slc60a1, Slc60a2a, Slc60a2b, Slc60a2c, Slc61a1, Slc66a1, Slc66a2, Slc66a3, Slc67a1, Slc67a2, Slc68a1, Slc68a2, Slc6a11, Slc6a12, Slc6a13, Slc6a14, Slc6a15, Slc6a17, Slc6a18, Slc6a19, Slc6a2, Slc6a20a, Slc6a20b,
Slc6a21, Slc6a4, Slc6a6, Slc6a7, Slc6a8, Slc6a9, Slc71a2, Slc72a1, Slc75a1, Slc7a1, Slc7a10, Slc7a11, Slc7a12, Slc7a14, Slc7a15, Slc7a2, Slc7a3, Slc7a4, Slc7a5, Slc7a6, Slc7a6os, Slc7a7, Slc7a8, Slc7a9, Slc8a1,
Slc8a2, Slc8a3, Slc8b1, Slc9a1, Slc9a2, Slc9a3, Slc9a4, Slc9a5, Slc9a6, Slc9a7, Slc9a8, Slc9a9, Slc9b1, Slc9b2, Slc9d1, Slco1a6, Slco1a7, Slco1b2, Slco2a1, Slco2b1, Slco3a1, Slco4a1, Slco4c1, Slco5a1, Slf1,
Slf2, Slfn1, Slfn2, Slfn3, Slfn4, Slfn5, Slfn8, Slfn9, Slfnl1, Slirp, Slit1, Slit2, Slit3, Slitrk5, Slitrk6, Slk, Slmap, Sln, Slpi, Sltm, Slu7, Slx1b, Slx4, Slx4ip, Slx9,
Smad1, Smad2, Smad3, Smad4, Smad5, Smad6, Smad7, Smagp, Smap1, Smap2, Smarca1, Smarca4, Smarca5, Smarcad1, Smarcal1, Smarcb1, Smarcc1, Smarcc2, Smarcd1, Smarcd2, Smarcd3, Smarce1, Smc1a, Smc2, Smc3,
Smc4, Smc5, Smc6, Smchd1, Smcr8, Smdt1, Smg1, Smg5, Smg6, Smg7, Smg8, Smg9, Smim1, Smim10l1, Smim10l2a, Smim11, Smim12, Smim13, Smim14, Smim15, Smim17, Smim19, Smim20, Smim22, Smim23,
Smim24, Smim26, Smim29, Smim3, Smim30, Smim33, Smim35, Smim43, Smim45, Smim5, Smim7, Smim8, Smim9, Smlr1, Smn1, Smndc1, Smo, Smoc1, Smok2a, Smok2b, Smox, Smpd1, Smpd2, Smpd3, Smpd4,
Smpd5, Smpdl3a, Smpdl3b, Sms, Smtn, Smtnl1, Smtnl2, Smu1, Smurf1, Smurf2, Smyd1, Smyd2, Smyd3, Smyd4, Smyd5, Snai1, Snai2, Snai3, Snap23, Snap29, Snap47, Snap91, Snapc1, Snapc2, Snapc3
